Epitheliopathy acute posterior multifocal placoid pigment
Homo sapiens, Enrichr library Rare Diseases AutoRIF Gene Lists

Set type: genes associated with a disease
Resource: https://amp.pharm.mssm.edu/geneshot/

Genes (16):
- CIC (capicua transcriptional repressor)
- MPO (myeloperoxidase)
- CD4 (CD4 molecule)
- BCR (BCR activator of RhoGEF and GTPase)
- C7 (complement C7)
- TNF (tumor necrosis factor)
- HLA-B (major histocompatibility complex, class I, B)
- KY (kyphoscoliosis peptidase)
- RPE (ribulose-5-phosphate-3-epimerase)
- ERG (ETS transcription factor ERG)
- POLE (DNA polymerase epsilon, catalytic subunit)
- HP (haptoglobin)
- REN (renin)
- MEFV (MEFV innate immunity regulator, pyrin)
- BAD (BCL2 associated agonist of cell death)
- AMN (amnion associated transmembrane protein)
